Gene set: ubiquitin-protein transferase activity (GO:0004842)
Species: Caenorhabditis elegans
Database: WormEnrichr library GO Molecular Function AutoRIF Predicted zscore
Set type: genes predicted for the term from their co-expression with genes already linked to it

Genes (200):
aap-1 agt-2 aho-3 ani-1 aph-1 apr-1 asd-1 attf-2 bath-43 bath-9 baz-2 bet-2 blos-9 brf-1 C02F5.13 C05C10.5 C05D9.7 C05E11.3 C06A5.3 C09E7.4 C23H3.5 C33A11.2 C41D11.3 C50B6.3 cash-1
cbp-1 ccz-1 cdc-14 cdc-25.2 cdh-4 cdl-1 ced-4 ced-9 ceh-38 ceh-44 ceh-58 cfim-1 cfp-1 chd-1 chd-7 chdp-1 cic-1 cks-1 cls-3 cnt-2 coh-1 cpsf-4 csk-1 cyk-4 cyy-1
D1007.4 D2030.8 daf-1 daf-18 daf-19 dcap-2 dpff-1 dpy-21 dpy-27 dscc-1 dvc-1 ebax-1 EEED8.15 egl-26 egl-27 ekl-4 epc-1 epg-7 F12F6.1 F31A3.5 F31B9.3 F33E2.5 F36D4.5 F48A11.4 F52D10.2
F53B3.5 F54D10.5 F59E12.9 fbxc-51 flcn-1 gfl-1 gon-4 grp-1 hcp-6 hel-1 hmg-1.2 hmp-1 hpl-1 hrpa-1 hsf-1 hst-6 htz-1 ing-3 inx-3 inx-7 jhdm-1 jmjd-2 K04G7.1 lag-1 lat-1
let-418 let-49 let-502 let-526 let-607 lgl-1 lin-37 lin-54 lsd-1 lsy-12 lsy-2 lsy-22 M01E5.3 mab-20 madf-2 mbk-2 mdt-27 mel-11 memb-1 mes-4 mif-3 mig-2 mig-32 mrg-1 mvb-12
mys-1 nfyb-1 nhr-20 noca-1 nrd-1 nyn-2 pal-1 panl-3 pap-1 pbrm-1 peli-1 pen-2 picc-1 pig-1 pigc-1 pkn-1 pos-1 pqn-21 pqn-51 R05F9.9 R09F10.3 rbr-2 rfc-3 rig-4 rnp-1
sam-4 sax-3 skr-21 snpn-1 snx-27 spat-3 sup-17 supr-1 sur-2 sur-6 swan-2 swsn-4 swsn-7 T02E1.2 T05H4.11 T09B9.1 T10D4.6 T23F11.4 T26C12.3 tag-266 tam-1 tbp-1 tmem-39 tol-1 top-1
tres-1 unc-40 unc-59 unc-61 unc-71 unc-84 usp-46 vab-1 W05H9.2 wdr-20 wnk-1 xpo-1 Y37E11AM.2 Y42H9AR.4 Y4C6B.1 Y50D4C.6 Y57G11C.33 Y87G2A.18 ZC53.1 zen-4 zipt-11 ZK484.3 ZK829.9 ztf-3 ztf-8
